GO term: RNA guanylyltransferase activity
Species: Macaca mulatta
Database: Gene Ontology annotations
Description: Catalysis of the posttranscriptional addition of a guanyl residue to the 5' end of an RNA molecule.
Identifier: GO:0008192
Parent terms: is a guanylyltransferase activity; is a catalytic activity, acting on RNA
Child terms with annotated genes: mRNA guanylyltransferase activity (1); tRNA guanylyltransferase activity (1)
Aspect: molecular function
Evidence codes: IEA electronic annotation

Genes annotated directly (1):
- RNGTT (RNA guanylyltransferase and 5'-phosphatase): enables, IEA

Further genes annotated to more specific terms (1):
THG1L
